GO0071817 mmxd complex
Homo sapiens, miEAA, miRWalk GO mature

microRNAs (19):
- hsa-let-7b-5p
- hsa-miR-106b-5p
- hsa-miR-10a-5p
- hsa-miR-10b-5p
- hsa-miR-1226-3p
- hsa-miR-155-5p
- hsa-miR-16-5p
- hsa-miR-17-5p
- hsa-miR-193b-3p
- hsa-miR-24-3p
- hsa-miR-26a-5p
- hsa-miR-26b-5p
- hsa-miR-27b-3p
- hsa-miR-29c-3p
- hsa-miR-3198
- hsa-miR-34a-5p
- hsa-miR-361-5p
- hsa-miR-877-5p
- hsa-miR-92b-3p
